Organism: Homo sapiens
Source: CellMarker 2.0
Tissue: Skin
Condition: normal

Marker genes (3):
- ABCG2 (ATP binding cassette subfamily G member 2 (JR blood group)): experiment (PMID 25881149)
- CD34 (CD34 molecule): experiment (PMID 23578397)
- CKAP4 (cytoskeleton associated protein 4): experiment (PMID 23578397)

Cell type: Keratinocyte progenitor cell, Skin
Papers: Identification of p63+ keratinocyte progenitor cells in circulation and their matrix-directed differentiation to epithelial cells. Stem cell research & therapy 2013 (PMID 23578397) | Breast cancer resistance protein identifies clonogenic keratinocytes in human interfollicular epidermis. Stem cell research & therapy 2015 (PMID 25881149)
